# CAUUUUC

Organism: Homo sapiens
Source: miEAA, miRBase Seed family mature

microRNAs (1):
- hsa-miR-1250-3p
